Adipocytes, Heart
Mus musculus, singleCellBase

Papers: Transcriptional heterogeneity of fibroblasts is a hallmark of the aging heart | Single-Nucleus Sequencing of an Entire Mammalian Heart: Cell Type Composition and Velocity | Integrative Cluster Analysis of Whole Hearts Reveals Proliferative Cardiomyocytes in Adult Mouse
Tissue: Heart

Markers, PMID 31723062 (29):
- 4732471J01Rik (RIKEN cDNA 4732471J01 gene)
- 4930556N13Rik (RIKEN cDNA 4930556N13 gene)
- 4933406I18Rik (RIKEN cDNA 4933406I18 gene)
- Aacs (acetoacetyl-CoA synthetase)
- Abcd3 (ATP-binding cassette, sub-family D member 3)
- Acaca (acetyl-Coenzyme A carboxylase alpha)
- Acacb (acetyl-Coenzyme A carboxylase beta)
- Acadl (acyl-Coenzyme A dehydrogenase, long-chain)
- Acly (ATP citrate lyase)
- Aco2 (aconitase 2, mitochondrial)
- Acox1 (acyl-Coenzyme A oxidase 1, palmitoyl)
- Acsl1 (acyl-CoA synthetase long-chain family member 1)
- Acss2 (acyl-CoA synthetase short-chain family member 2)
- Acss3 (acyl-CoA synthetase short-chain family member 3)
- Acvr1c (activin A receptor, type IC)
- Adam12 (ADAM metallopeptidase domain 12)
- Adamts12 (ADAM metallopeptidase with thrombospondin type 1 motif 12)
- Adipoq (adiponectin, C1Q and collagen domain containing)
- Adipor2 (adiponectin receptor 2)
- Adra1a (adrenergic receptor, alpha 1a)
- Adrb3 (adrenergic receptor, beta 3)
- Agmo (alkylglycerol monooxygenase)
- Agpat2 (1-acylglycerol-3-phosphate O-acyltransferase 2)
- Ahcyl2 (S-adenosylhomocysteine hydrolase-like 2)
- Akap1 (A kinase anchor protein 1)
- Aldh3a1 (aldehyde dehydrogenase family 3, subfamily A1)
- Bkgd (beta-keto-L-gulonate decarboxylase)
- Dnaaf9 (dynein axonemal assembly factor 9)
- Lrmda (leucine rich melanocyte differentiation associated)

Markers, PMID 31723062 (29):
4732471J01Rik 4930556N13Rik 4933406I18Rik Aacs Abcd3 Acaca Acacb Acadl Acly Aco2 Acox1 Acsl1 Acss2 Acss3 Acvr1c Adam12 Adamts12 Adipoq Adipor2 Adra1a Adrb3 Agmo Agpat2 Ahcyl2 Akap1
Aldh3a1 Bkgd Dnaaf9 Lrmda

Markers, PMID 32013057 (38):
Adipor2, Tshr, Pde3b, Plin1, Nrg4, Slc1a3, Slc27a1, Hacd2, Pparg, Gpat3, Acss3, Lrp3, Acaca, Ca5b, Dpyd, Pcx, Bnc2, Slc1a5, Acsl1, Csad, Pck1, Adcy5, Scp2, Ca3, Acvr1c,
Slc36a2, Smoc1, Rgs7, Gpam, Pcsk5, Art3, Cidec, Por, Cdo1, Sik2, Cyp2e1, fa, Prkar2b

Markers, PMID 32384695 (5):
Scd1, Ca3, Acaca, Plin1, Ctd
